# GOBP_EPITHELIAL_CELL_FATE_COMMITMENT

Organism: Homo sapiens
Source: MSigDB 2026.2.Hs, GO biological process

epithelial cell fate commitment

Members (10):
ACVR1 CHRD DLL1 NR2F2 NRP1 PDPN PROX1 RARA RBPJ SPTBN4

Exact source: GO:0072148
